Organism: Mus musculus
Source: Enrichr library Allen Brain Atlas
Set type: genes expressed above or below the brain average in a brain structure
Resource: http://www.brain-map.org/

Up-regulated or higher (301):
Acaca, Acly, Acsl1, Adamtsl2, ADH1C, Agap1, Aida, Akr1b1, Alg10, Alkbh6, Amigo2, Amigo3, Anxa2, Apba1, Apc2, Arhgdig, Armc6, Armcx6, As3mt, Asb4, Asl, Atp11a, Atp13a2, Atp6v1g1, Atrip,
Avl9, Bbs4, Bcam, Bcar3, Bean1, Btbd7, C11ORF74, C16ORF58, C1ORF27, C21ORF2, C5ORF15, C6ORF118, Ca5a, Ca9, Cacybp, Calcb, Calcr, Camsap1, Cast, Cbfb, Ccdc51, Ccna2, Cd151, Cda, Cdh22,
Cds2, Cep164, Cep170, Cept1, Cfl2, Cgref1, Chrna1, Chrnb3, Ciapin1, Cldn16, Clec12b, Cln8, Coasy, Coro2a, Cpne3, Crat, Cyb561, Dad1, Dbh, Dbt, Dcun1d5, Ddc, Dguok, Dmrta1, Dmxl1,
Dnaaf10, Dock11, Dsg3, E4f1, Ebf4, Ebpl, Ech1, Eef1e1, Egflam, Eif3f, Emx2, Eya2, Ezr, Fancm, Fdft1, Fstl5, Fyttd1, Gadd45gip1, Gal, Gatad1, Gdpd2, Ghr, Ghrl, Glra2, Gpr176,
Gpr62, Gpr75, Gpx1, Gpx3, Gsdme, Gsto1, Gyg1, H13, Hcfc1r1, Hcrtr1, Heatr5a, Hectd3, Hsdl1, Idh1, Idi1, Igsf5, Isl2, Isyna1, Itfg2, Itga8, Jag2, Kat5, Kcna10, Kcna7, Kcnb2,
Kcnk18, Kdelr2, Kdm5d, KIAA0430, KIAA1024L, Kif3a, Klhdc8b, Klhl9, Lancl3, Larp4, Lgals2, Lims1, Lrrc46, Lrrc69, Lrrtm2, Lrsam1, Lsm5, Maoa, Map3k2, Marchf8, Mavs, Mcam, Mettl27, Mkrn3, Mnx1,
Mocs2, Mrgpre, Mrpl10, Mrpl41, Mvd, Myo1e, Naglu, Nanos3, Nbas, Nek9, Nenf, Ngfr, Nhlh2, Nme2, Nmnat1, Npas1, Nsdhl, Nup205, Nynrin, Osgin2, Ostf1, Ovch2, Ovgp1, P2ry13, Pak4,
Panx1, Parn, Pcbd1, Pcdhgc4, Pdcd6ip, Pdcl3, Peg10, Pfdn4, Pgd, Pgm1, Pgpep1l, Pgrmc2, Phox2a, Pigp, Pikfyve, Pla2g6, Plekhh2, Plekhn1, Plin2, Pm20d1, Poldip3, Rpa2, Ppef1, Ppm1a, Ppp2r2d,
Prdx1, Prkar2a, Prkn, Prss42, Psmb1, Psmc2, Psme2, Ptgr2, Ptov1, Tns1, Rab33b, Rabgap1, Rac3, Reep1, Rgs17, Rgs9, Rida, Rlim, Rps26, Rraga, Rragc, S100a10, S100a13, S100a9, S1pr3,
Sall1, Sc5d, Scgb3a1, Scml4, Scrib, Scrt2, Sec23a, Septin2, Sfxn4, Slc10a4, Slc18a2, Slc18a3, Slc1a4, Slc22a5, Slc23a3, Slc25a39, Slc35e3, Sat2, Slc6a2, Slc72a1, Slc7a1, Smad9, Sncg, Snx6, Sod1,
Sostdc1, Spaca3, Specc1l, Stbd1, Stk24, Styxl2, Susd3, Sync, Sytl1, T, Taf4, Taf5, Tbc1d9b, Me1, Tkt, Tmed3, Tmem39a, Tmem87b, Tmem8b, Tmx3, Tnks, Tonsl, Trappc4, Trim7, Trmt112,
Tspan6, Ttc21a, Ttc23l, Tubgcp4, Tyr, Tysnd1, Ube2v2, Ubfd1, Ubxn4, Ugt1a6a, Usp14, Usp34, Usp5, Usp8, Usp9x, Vamp4, Vat1, Vegfd, Wdr11, Whamm, Xiap, Yipf2, Zbtb40, Zfp142, Zfp143,
Zfp423

Down-regulated or lower (300):
Mid1ip1 Prss23 Tmc2 Zbtb8b Plb1 Clspn Cblc Sh3yl1 TAS2R13 Rad9b Dhrs7c Cd96 Zbtb33 Pah Efcab6 Trib3 Slc46a3 Cdh19 Rp1l1 Mtx1 Cnga2 Napepld Sfxn2 Tent5d Boll
Ncaph Med6 Cldn17 Lpar3 Atf7ip2 Hacd4 Krt7 Zfp422 Cfb Xrcc4 ZNF616 Pou4f2 Rbm4b CXORF21 Mcm3 Zp2 Bdkrb1 DEFB116 L3mbtl3 UGT1A3 Ccnb1 Gda Apof Chst9 Izumo1r
Hk3 Slc25a32 Slc44a3 Or51d1 Cbx2 Rcn3 C1ORF54 Pard6g Serpinb11 Slc33a2 Rnf2 Gbp7 Panx3 Otoa Zfp346 Pdc Zcchc9 Casp8ap2 Dpt Reg3g Duoxa1 Unc93a Nlrx1 Tas2r146-ps1 Plpp2
Pigw Clca2 Ciao3 Lrr1 Ppef2 Barhl1 Rnf40 Nemp1 Clca1 Cinp Zscan20 Lcn6 Mkrn1 Nxnl1 Scgb3a2 Adamts13 Tmprss11e Dcxr Ap4m1 Gtf3c5 Rmnd5b Gpx8 Mgst1 Zdhhc6 Egfl6
Lrrc40 Cldn6 Mpzl2 Rab27a Sgce Slc12a4 Myom3 Plxnc1 Evpl Mfap2 Gprasp3 Rcc1 C2 Higd1c Pde6a Gngt1 Icos Fcgr2b Lect2 Pip Sdhaf4 Gin1 Hgfac Fancd2 Zdhhc4
Aup1 Or5i1 Rmnd1 Il2rb Parp9 Eif4ebp2 Rccd1 Pigh Hs1bp3 Ccs Vps16 Eepd1 Kcnq4 Teddm1a Bcl7c Amacr Kif2c Rspo4 Tipin Xrcc2 A1cf Lmbr1 Clic5 Uhrf1 Gsdma
Zswim1 Or10p1 Enpp3 Gtf2e2 Peli1 Lair1 ZNF267 Pirb Cd5 Foxh1 Terb1 Slc6a14 Zmat5 Il34 Col22a1 Mab21l3 Ube2g2 Enox1 Eddm3b Plscr1 Slc66a1 Dctpp1 Inmt TAS2R41 Smc4
Or4d5 Rbm39 Mgat1 Il18 Habp2 Slc47a1 Sypl2 Amn Crem Hoxa7 Ly6g5c Cripto Crabp2 Nxph2 Slc6a19 Alx1 Ifrd2 Zfp551 Trp53rkb C11ORF94 OR7C1 Pkn2 Tmem185b Gnmt Fhl5
Dlgap1 Syt5 Morn2 Krt15 Dok3 Ikzf4 Mei1 Aadat Alpi Ccn4 Adm Pdgfd Gsc Gpat2 Derl2 Rad51ap1 Aqp7 Chrm5 Sertad3 Mybpc2 OR11L1 Tmprss11f UGT2B10 Tesk2 Med7
Clec10a Rlbp1 Slc25a34 Cercam Sh3bp1 Ptpn7 Krt1 Tex28 Asb2 Tmem202 Serpinc1 Smyd1 Cst5 Fbxo6 Cdc42ep2 Polr3f Cchcr1 Cxcl13 Mettl22 Ankrd2 Tktl2 Dhfr Dclre1b Tmem179b Trpm6
Ppp1r9b Tlr6 Grap2 Cpa1 Rpp21 Rspo3 Taar6 Lyg1 Clec4a2 Ly96 Kif18a Angpt2 Mmp21 Tdg Zdhhc12 C1ORF100 Plekhg6 Cradd Cldn19 Bnip2 Saa1 Slamf9 Lhx6 Olah Nop16
Or8d4 Tmem39b Cnga1 Pou4f3 Mki67 Rorb Wbp2nl Ttc8 Ern1 Hoxc12 Slc35f4 Retn Cwf19l1 Adpgk Nfu1 Peli3 Mbl2 Plek2 Smtn Dmbt1 Crp Eps8l2 Maml3 Cd320 Fmo1

Gene list: Locus ceruleus
